Panel: Mendeliome (part 23 of 24)
Species: Homo sapiens
Database: PanelApp Australia gene panels (green: diagnostic grade; amber: borderline; red: low evidence)
Description: This panel was developed and is maintained by VCGS, and contains genes currently associated with Mendelian gene disorders. This excludes genes listed in the Incidentalome. It is a consensus panel used by RMH.

Genes on the panel, continued:
- RACGAP1: red, (biallelic; Anaemia, congenital dyserythropoietic, type IIIb, autosomal recessive 619789) PMID:34818416
- SMG9: green, (biallelic; Heart and brain malformation syndrome, MIM# 616920; Neurodevelopmental disorder with intention tremor, pyramidal signs, dyspraxia, and ocular anomalies, MIM# 61) PMID:27018474 PMID:31390136
- KANSL1: green, (monoallelic; Koolen-De Vries syndrome (MIM#610443)) PMID:22544363
- SERPINF1: green, (biallelic; Osteogenesis imperfecta, type VI, MIM# 613982) PMID:21353196 PMID:23054245
- RYBP: green, (monoallelic; Neurodevelopmental disorder, MONDO:0700092, RYBP-related) PMID:39891528
- PDE6D: green, (biallelic; Joubert syndrome 22, OMIM #615665) PMID:24166846 PMID:30423442
- STXBP3: green, (biallelic; Inborn error of immunity, MONDO:0003778, STXBP3-related) PMID:33891011
- B3GNT2 (UDP-GlcNAc:betaGal beta-1,3-N-acetylglucosaminyltransferase 2): amber, (biallelic; Muscular dystrophy-dystroglycanopathy, MONDO:0018276, B3GNT2-related) PMID:23359570 PMID:23877401
- ARPC5: green, (biallelic; Immunodeficiency 133 with autoimmunity and autoinflammation, MIM# 620565) PMID:37349293 PMID:37382373
- SV2A (synaptic vesicle glycoprotein 2A): amber, (both monoallelic and biallelic (but biallelic mutations cause a more severe disease form); Neurodevelopmental disorder, MONDO:0700092, SV2A-related; Developmental and epileptic encephalopathy 113, MIM# 620772)
- RPS24: green, (monoallelic; Diamond-blackfan anemia 3, MIM# 610629; MONDO:0012529) PMID:17186470 PMID:23812780
- YRDC: green, (biallelic; Galloway-Mowat syndrome) PMID:31481669
- SUCLG1: green, (biallelic; Mitochondrial DNA depletion syndrome 9 (encephalomyopathic type with methylmalonic aciduria) MIM#245400) PMID:33230783 PMID:28358460
- CIB2: green, (biallelic; Deafness, autosomal recessive 48, MIM# 609439) PMID:23023331 PMID:23023331
- NXN: green, (biallelic; Robinow syndrome, autosomal recessive 2 618529) PMID:29276006
- TERT: green, (both monoallelic and biallelic; Dyskeratosis congenita, MIM# 613989; Pulmonary fibrosis and/or bone marrow failure, telomere-related, 1, MIM# 614742) PMID:16247010 PMID:15814878
- HECTD4: green, (biallelic; Neurodevelopmental disorder with seizures, spasticity, and complete or partial agenesis of the corpus callosum, MIM# 620250)
- ZNRF3 (zinc and ring finger 3): green, (monoallelic; complex neurodevelopmental disorder MONDO:0100038) PMID:39168120
- AGRN: green, (biallelic; Myasthenic syndrome, congenital, 8, with pre- and postsynaptic defects, MIM# 615120) PMID:19631309 PMID:22205389
- TPP2: green, (biallelic; Immunodeficiency 78 with autoimmunity and developmental delay, MIM# 619220) PMID:25525876 PMID:25414442
- MAPKAPK3: red, (monoallelic; patterned macular dystrophy 3 MONDO:0014920) PMID:26744326
- HNRNPH2: green, (x-linked; Intellectual developmental disorder, X-linked, syndromic, Bain type MIM#300986) PMID:34907471 PMID:33728377
- ACTL9: green, (biallelic; Spermatogenic failure 53, MIM#619258; Fertilization failure)
- CYP11B2: green, (biallelic; Hypoaldosteronism, congenital, due to CMO I deficiency (MIM#203400) or due to CMO II deficiency (MIM#610600).) PMID:8439335 PMID:9360501
- DCHS1: green, (biallelic; Van Maldergem syndrome 1, MIM# 601390) PMID:27262615 PMID:22473091
- MYO1C (myosin IC): red, (monoallelic; Nonsyndromic genetic hearing loss, MONDO:0019497)
- INS: green, (both monoallelic and biallelic; Diabetes mellitus, insulin-dependent, 2, MIM# 125852; Diabetes mellitus, permanent neonatal 4, MIM# 618858) PMID:18162506
- KCNT2: green, (monoallelic; Epileptic encephalopathy, early infantile, 57, MIM#617771; Developmental and epileptic encephalopathy) PMID:29069600 PMID:29740868
- OTOA: green, (biallelic; Deafness, autosomal recessive 22, MIM# 607039) PMID:11972037 PMID:19888295
- WNK3: green, (x-linked; Prieto syndrome, MIM# 309610) PMID:35678782
- RAB3A: green, (monoallelic; Spinocerebellar ataxia 52, MIM# 621535; neurodevelopmental disorder MONDO:0700092) PMID:40166812
- AKT1: green, (monoallelic; Cowden syndrome 6, MIM#615109; Proteus syndrome, MIM#176920) PMID:23246288
- CCR2: green, (biallelic; {HIV infection, susceptibility/resistance to}; Polycystic lung disease MIM#219600) PMID:34516427 PMID:17504215
- UBR5: green, (monoallelic; Neurodevelopmental disorder with speech delay and behavioral abnormalities, MIM# 621372) PMID:39721588
- IRAK2 (interleukin 1 receptor associated kinase 2): red, (both monoallelic and biallelic; Immune dysregulation, MONDO:0957790, IRAK2-related)
- LGR4: amber, (both monoallelic and biallelic (but biallelic mutations cause a more severe disease form); {Bone mineral density, low, susceptibility to} MIM#615311; Delayed puberty, self-limited MIM#619613) PMID:32493844 PMID:36538378
- BMP4: green, (monoallelic; Orofacial cleft 11 600625; Microphthalmia, syndromic 6, MIM# 607932) PMID:31053785 PMID:19249007
- PRKCD: green, (biallelic; Autoimmune lymphoproliferative syndrome, type III, MIM# 615559; CVID 9) PMID:23319571 PMID:23666743
- TNK2: amber, (both monoallelic and biallelic; late onset infantile epilepsy; Mayer-Rokitansky-K ster-Hauser syndrome) PMID:27977884 PMID:23686771
- TSEN15: green, (biallelic; Pontocerebellar hypoplasia, type 2F, MIM # 617026, MONDO:0014874) PMID:25558065 PMID:27392077
- ATP8B1: green, (both monoallelic and biallelic (but biallelic mutations cause a more severe disease form); Cholestasis, progressive familial intrahepatic 1, MIM# 211600; Cholestasis, benign recurrent intrahepatic, MIM#	243300) PMID:15239083 PMID:9500542
- TAF1: green, (x-linked; Dystonia-Parkinsonism, X-linked, MIM# 314250; Mental retardation, X-linked, syndromic 33, MIM# 300966) PMID:17273961 PMID:31646703
- CWH43: red, (monoallelic; Hydrocephalus MONDO:0001150, CWH43-related) PMID:34380733
- KDF1 (keratinocyte differentiation factor 1): green, (monoallelic; Ectodermal dysplasia 12, hypohidrotic/hair/tooth/nail type, MIM# 617337) PMID:27838789 PMID:40463401
- SLC4A7: amber, (biallelic; Retinitis pigmentosa, MONDO:0019200, SLC4A7-related)
- PSMA5 (proteasome 20S subunit alpha 5): red, (other; Inborn error of immunity, MONDO:0003778, PSMA5-related; PRAAS/CANDLE) PMID:37600812
- UBAP2L: green, (monoallelic; Neurodevelopmental disorder with impaired language, behavioral abnormalities, and dysmorphic facies, MIM# 620494) PMID:35977029
- ODC1: green, (monoallelic; Neurodevelopmental disorder with alopecia and brain imaging abnormalities (NEDABIA), MIM#619075) PMID:30475435 PMID:30239107
- ATP1A4: red, (monoallelic; Hemiplegic migraine) PMID:32549268
- TNNC1: green, (monoallelic; Cardiomyopathy, dilated, 1Z, MIM# 611879; Cardiomyopathy, hypertrophic, 13 (MIM# 613243)) PMID:33947203 PMID:31983221
- RSPO4: green, (biallelic; Anonychia congenita MIM# 206800) PMID:17041604 PMID:17914448
- BTG4: green, (biallelic; Zygotic cleavage failure (ZCF); Oocyte maturation defect, MIM#619009)
- GABRA4: green, (monoallelic; Neurodevelopmental disorder MONDO:0700092, GABRA4-related) PMID:35152403 PMID:38565639
- ALDOA: green, (biallelic; Glycogen storage disease XII , MIM#611881) PMID:7331996 PMID:8598869
- CDH2: green, (both monoallelic and biallelic; Intellectual disability; corpus callosum abnormalities) PMID:31585109
- GAMT: green, (biallelic; Cerebral creatine deficiency syndrome 2 MIM#612736; Disorders of creatinine metabolism) PMID:27604308 PMID:8651275
- MMP23A: red, (unknown)
- TEX15: green, (biallelic; spermatogenic failure MONDO:0004983) PMID:26199321 PMID:28355598
- MTTP: green, (biallelic; Abetalipoproteinaemia, MIM# 200100) PMID:17275380 PMID:34078172
- DNA2: green, (both monoallelic and biallelic (but biallelic mutations cause a more severe disease form); Rothmund-Thomson syndrome, type 4, MIM# 620819; Seckel syndrome 8, MIM#615807) PMID:24389050 PMID:31045292
- CFAP298: green, (biallelic; Ciliary dyskinesia, primary, 26, MIM# 615500) PMID:24094744
- RDH5: green, (both monoallelic and biallelic; Fundus albipunctatus (MIM#136880)) PMID:32232344 PMID:10369264
- MYH6: green, (both monoallelic and biallelic; Atrial septal defect 3 MIM#614089; MYH-6 related congenital heart defects MONDO:0800442) PMID:32656206 PMID:31638415
- INTS6 (integrator complex subunit 6): green, (monoallelic; Neurodevelopmental disorder, MONDO:0700092, INTS6-related)
- TNFAIP3: green, (monoallelic; Autoinflammatory syndrome, familial, Behcet-like, MIM# 616744; Inflammatory bowel disease) PMID:26642243 PMID:34030699
- SPDYC: green, (biallelic; Primary ovarian failure, MONDO:0005387) PMID:41005306
- CNTN6: amber, (biallelic; Neurodevelopmental disorder, MONDO:0700092, CNTN6-related; congenital hypothyroidism MONDO:0018612) PMID:30836150 PMID:28641109
- SHROOM3: amber, (biallelic; Anencephaly; cleft lip and palate) PMID:32621286
- AQP2: green, (both monoallelic and biallelic; Diabetes insipidus, nephrogenic, MIM#125800) PMID:7537761 PMID:11536078
- SYCP2L: green, (biallelic; Premature ovarian failure 24, MIM#	620840) PMID:32303603 PMID:38521400
- LDLRAP1: green, (biallelic; Hypercholesterolemia, familial, 4, MIM# 603813) PMID:4351242
- GLRA2: green, (x-linked; Intellectual developmental disorder, X-linked, syndromic, Pilorge type, MIM#	301076) PMID:26370147 PMID:20479760
- TRPV3: green, (monoallelic; Olmsted syndrome, MIM# 614594) PMID:25285920 PMID:22405088
- MMP3: red, (unknown; {Coronary heart disease, susceptibility to, 6} 614466) PMID:12750310 PMID:10351963
- ATP6V1C1: red, (monoallelic; neurodevelopmental disorder MONDO:0700092, ATP6V1C1-related) PMID:39210597
- HNF4A: green, (monoallelic; Fanconi renotubular syndrome 4, with maturity-onset diabetes of the young, OMIM #616026; MODY, type I, OMIM # 125850) PMID:31875549 PMID:24285859
- SHOX: green, (both monoallelic and biallelic; Langer mesomelic dysplasia, MIM# 249700; Leri-Weill dyschondrosteosis, MIM# 127300)
- TNFRSF13C (TNF receptor superfamily member 13C): amber, (biallelic; Immunodeficiency, common variable, 4, MIM# 613494) PMID:19666484 PMID:26613719
- SPR: green, (biallelic; Dystonia, dopa-responsive, due to sepiapterin reductase deficiency, MIM# 612716) PMID:22522443 PMID:16650784
- IFT172: green, (biallelic; Ciliopathy MONDO:0005308, IFT172-related; Retinitis pigmentosa 71 616394) PMID:26763875
- POC5: green, (both monoallelic and biallelic; Ciliopathy, MONDO:0005308, POC5-related; Scoliosis, MONDO:0005392, POC5-related) PMID:25642776 PMID:29272404
- SFTPA2: green, (monoallelic; Pulmonary fibrosis, idiopathic, MIM# 178500) PMID:19100526 PMID:32602668
- MBD5: green, (monoallelic; Mental retardation, autosomal dominant 1, MIM# 156200; MONDO:0007974) PMID:18812405 PMID:21981781
- CEP57: green, (biallelic; Mosaic variegated aneuploidy syndrome 2, #MIM 614114) PMID:24259107 PMID:21552266
- EXOSC1 (exosome component 1): red, (biallelic; Pontocerebellar hypoplasia, type 1F, MIM# 619304) PMID:33463720
- CDC42: green, (monoallelic; Takenouchi-Kosaki syndrome, MIM#616737) PMID:29394990 PMID:31601675
- PTPRB: red, (unknown; central serous chorioretinopathy; varicose veins) PMID:40319023
- ATP9A: green, (both monoallelic and biallelic; Neurodevelopmental disorder with poor growth and behavioural abnormalities, MIM# 620242) PMID:40226306 PMID:36604604
- CDHR1: green, (biallelic; Cone-rod dystrophy 15 MIM#613660; Retinitis pigmentosa 65 MIM#613660) PMID:20805371 PMID:20087419
- NAA30 (N-alpha-acetyltransferase 30, NatC catalytic subunit): red, (monoallelic; neurodevelopmental disorder, MONDO:0700092, NAA30-related)
- MRPS16: amber, (biallelic; Combined oxidative phosphorylation deficiency 2; OMIM #610498) PMID:28749478 PMID:15505824
- KCNQ1OT1 (KCNQ1 opposite strand/antisense transcript 1): amber, (monoallelic; Beckwith-Wiedemann syndrome OMIM:130650; Russell-Silver Syndrome) PMID:22205991 PMID:15372379
- EXOC8: green, (biallelic; neurodevelopmental disorder with microcephaly, seizures, and brain atrophy MONDO:0033662) PMID:32103185 PMID:22700954
- TENM3: green, (biallelic; Microphthalmia, syndromic 15, MIM#615145; coloboma) PMID:30513139 PMID:22766609
- TPR: red, (biallelic; Intellectual developmental disorder, autosomal recessive 79, MIM# 620393) PMID:34494102
- BCKDK: green, (biallelic; Branched-chain ketoacid dehydrogenase kinase deficiency MIM#614923; disorder of branched-chain amino acid metabolism) PMID:22956686 PMID:24449431
- PDE11A: green, (monoallelic; Pigmented nodular adrenocortical disease, primary, 2, MONDO:0012505) PMID:16767104 PMID:18559625
- TRIM27: red, (unknown; parkinson's disease)
- ZSCAN10: green, (biallelic; Otofacial neurodevelopmental syndrome, MIM# 620910)
- UBE3A: green, (monoallelic; Angelman syndrome, MIM#105830)
- PRDM13: green, (both monoallelic and biallelic; Chorioretinal atrophy, progressive bifocal, MIM# 600790; Pontocerebellar hypoplasia, type 17, MIM# 619909) PMID:30710461 PMID:34730112
- ZFHX3: green, (both monoallelic and biallelic; Neurodevelopmental disorder, MONDO:0700092, ZFHX3-related; {Epilepsy, idiopathic generalized, susceptibility to}, MIM#621500) PMID:38412861 PMID:37292950
- NTRK3: red, (monoallelic; Congenital heart disease, MONDO:0005453)
- COX16: amber, (biallelic; Mitochondrial complex IV deficiency, nuclear type 22, MIM#	619355; Hypertrophic cardiomyopathy) PMID:33169484
- TLE6: green, (biallelic; Preimplantation embryonic lethality, MIM#	616814) PMID:26537248 PMID:31897846
- CRADD: green, (biallelic; Mental retardation, autosomal recessive 34, with variant lissencephaly, MIM# 614499) PMID:27773430
- HEY1: red, (monoallelic; Congenital heart disease, MONDO:0005453)
- PHGDH: green, (biallelic; Neu-Laxova syndrome 1 256520; Phosphoglycerate dehydrogenase deficiency 601815) PMID:24836451 PMID:25152457
- PYCR2: green, (biallelic; Leukodystrophy, hypomyelinating, 10, MIM# 616420) PMID:25865492 PMID:27130255
- ZAR1: red, (biallelic; Multi locus imprinting disturbance in offspring) PMID:29574422 PMID:31598710
- RORB: green, (monoallelic; {Epilepsy, idiopathic generalized, susceptibility to, 15} (MIM#618357), AD; Genetic generalized epilepsy (GGE)) PMID:27352968 PMID:32162308
- ACAD11: red, (unknown)
- SCARB1: amber, (both monoallelic and biallelic; High density lipoprotein cholesterol level QTL6 MIM#610762; Scavenger receptor class B type I deficiency) PMID:21226579 PMID:30720493
- NIPA1: green, (monoallelic; Spastic paraplegia 6, autosomal dominant, MIM# 600363; MONDO:0010878) PMID:14508710 PMID:15711826
- ZSWIM7 (zinc finger SWIM-type containing 7): green, (biallelic; Spermatogenic failure 71 MONDO:0030787; Ovarian dysgenesis 10  MONDO:0030736)
- FAM20C: green, (biallelic; Raine syndrome, MIM# 259775; MONDO:0009821) PMID:19250384 PMID:32299476
- EML1: green, (biallelic; Band heterotopia (MIM# 600348)) PMID:31710781
- DNAH8: green, (biallelic; Spermatogenic failure 46, MONDO:0033673; Primary ciliary dyskinesia, MONDO:0016575, DNAH8-related)
- DSG4: green, (biallelic; Hypotrichosis 6 - MIM#607903) PMID:12705872 PMID:16439973
- GABRA6: red, (monoallelic; Benign familial inherited epilepsy; Childhood absence epilepsy) PMID:21930603 PMID:29215089
- LBR: green, (both monoallelic and biallelic; Greenberg skeletal dysplasia, MIM#215140; Pelger-Huet anomaly, MIM# 169400) PMID:12618959 PMID:27604308
- PDIA5: red, (unknown)
- ARHGAP36 (Rho GTPase activating protein 36): amber, (x-linked; Bazex-Dupre-Christol syndrome, MIM# 301845) PMID:35986704 PMID:40015599
- SPATC1L: amber, (biallelic; Hearing loss disorder, MONDO:0005365 SPATC1L-related) PMID:30177775
- SQOR: amber, (biallelic; Leigh-like disorder; Sulfide:quinone oxidoreductase deficiency (SQORD), MIM#619221) PMID:32160317
- RUNX1T1: green, (monoallelic; Neurodevelopmental disorder MONDO:0700092, RUNX1T1-related) PMID:39568205 PMID:19172993
- PIGL: green, (biallelic; CHIME syndrome, MIM# 280000, MONDO:0010221) PMID:22444671 PMID:31535386
- HRG: green, (monoallelic; Thrombophilia 11 due to HRG deficiency, MIM# 613116) PMID:8236132 PMID:11057869
- GATB: amber, (biallelic; inborn mitochondrial metabolism disorder MONDO:0004069) PMID:30283131 PMID:38703036
- SYP: green, (x-linked; Intellectual developmental disorder, X-linked 96, MIM# 300802) PMID:23966691 PMID:19377476
- TRAF3: green, (monoallelic; Immunodeficiency 132B, MIM# 621096) PMID:20832341 PMID:35960817
- DBT: green, (biallelic; Maple syrup urine disease, type II (MIM#248600)) PMID:20570198
- GCC2 (GRIP and coiled-coil domain containing 2): amber, (biallelic; Inborn error of immunity, MONDO:0003778, GCC2-related) PMID:39813120
- HOXA2: green, (both monoallelic and biallelic; Microtia with or without hearing impairment, MIM# 612290) PMID:18394579 PMID:23775976
- ADGRA3: red, (biallelic; Retinitis pigmentosa, MONDO:0019200, ADGRA3-related) PMID:23105016
- ESCO2: green, (biallelic; Juberg-Hayward syndrome, MIM# 216100; Roberts-SC phocomelia syndrome, MIM#268300) PMID:32977150
- INTS11: green, (biallelic; Neurodevelopmental disorder with motor and language delay, ocular defects, and brain abnormalities, MIM#	620428) PMID:37054711
- HP: red, (unknown; [Anhaptoglobinemia] 614081; [Hypohaptoglobinemia] 614081)
- ARMS2: red, (unknown; {Macular degeneration, age-related, 8} MIM#613778)
- SIGMAR1: green, (biallelic; Amyotrophic lateral sclerosis 16, juvenile 614373; ?Spinal muscular atrophy, distal, autosomal recessive, 2 605726) PMID:31511340
- ITGB3: green, (both monoallelic and biallelic; Bleeding disorder, platelet-type, 24, MIM#619271; MONDO:0008552) PMID:18065693 PMID:19336737
- PRPF6: green, (monoallelic; Retinitis pigmentosa 60, MIM# 613983) PMID:21549338 PMID:32335390
- SPTAN1: green, (both monoallelic and biallelic; Developmental and epileptic encephalopathy 5, MIM# 613477; Hereditary spastic paraplegia MONDO:0019064, SPTAN1-related) PMID:20493457 PMID:22258530
- GPR101: green, (x-linked; pituitary adenoma, growth hormone-secreting, 2 MONDO:0010492) PMID:29389097
- CRYBB3: green, (both monoallelic and biallelic; Cataract 22, MIM# 609741) PMID:15914629 PMID:23508780
- GAS2L2: green, (biallelic; Ciliary dyskinesia, primary, 41 (MIM # 618449)) PMID:30665704 PMID:36104176
- MTMR14: amber, (monoallelic) PMID:20400459 PMID:20817957
- ZBTB47: green, (monoallelic; Neurodevelopmental disorder (MONDO#0700092), ZBTB47-related) PMID:37743782
- CLPX: red, (monoallelic; protoporphyria, erythropoietic, 2 MONDO:0060729) PMID:28874591 PMID:25957689
- APOA5: green, (both monoallelic and biallelic (but biallelic mutations cause a more severe disease form); Hyperchylomicronemia, late-onset MIM#144650; {Hypertriglyceridemia, susceptibility to} MIM#145750) PMID:16200213
- CHST3 (carbohydrate sulfotransferase 3): green, (biallelic; Spondyloepiphyseal dysplasia with congenital joint dislocations, MIM# 143095) PMID:18513679
- RHEB: green, (other; Neurodevelopmental disorder MONDO:0700092, RHEB-related; Intellectual disability) PMID:31337748 PMID:29051493
- TTC12: green, (biallelic; Ciliary dyskinesia) PMID:31978331
- MRPS14 (mitochondrial ribosomal protein S14): amber, (biallelic; Combined oxidative phosphorylation deficiency 38, MIM#	618378; perinatal hypertrophic cardiomyopathy, growth retardation, muscle hypotonia, elevated lactate, dy) PMID:30358850
- PON1: red, (unknown; {Coronary artery disease, susceptibility to})
- GP6 (glycoprotein VI platelet): green, (biallelic; Bleeding disorder, platelet-type, 11, MIM# 614201; MONDO:0013623) PMID:19549989 PMID:19552682
- ALOX5AP (arachidonate 5-lipoxygenase activating protein): red, (unknown)
- TRPC3: amber, (monoallelic; Spinocerebellar ataxia 41 MIM#616410) PMID:25477146 PMID:19351902
- ANOS1 (anosmin 1): green, (x-linked; Hypogonadotropic hypogonadism 1 with or without anosmia (Kallmann syndrome 1), MIM# 308700) PMID:1594017 PMID:8504298
- TSR1 (TSR1 ribosome maturation factor): red, (monoallelic; idiopathic spontaneous coronary artery dissection MONDO:0007385) PMID:31296288 PMID:31296287
- MIB1: red, (monoallelic; Left ventricular noncompaction 7 MIM#615092; cardiomyopathy) PMID:23314057 PMID:30322850
- CDCA7: green, (biallelic; Immunodeficiency-centromeric instability-facial anomalies syndrome 3, MIM# 616910; MONDO:0014828) PMID:26216346
- CFHR5: green, (monoallelic; Nephropathy due to CFHR5 deficiency, MIM#614809) PMID:30844074 PMID:30197990
- CSRP1: red, (monoallelic; Congenital heart disease, MONDO:0005453)
- CENPT: red, (biallelic; short stature and microcephaly with genital anomalies MONDO:0032875) PMID:29228025
- SLC45A2: green, (biallelic; Albinism, oculocutaneous, type IV, MIM# 606574; MONDO:0011683) PMID:11574907 PMID:14722913
- GREB1L (GREB1 like retinoic acid receptor coactivator): green, (monoallelic; Renal hypodysplasia/aplasia 3, OMIM# 617805; Deafness, autosomal dominant 80, MIM# 619274) PMID:29100091 PMID:29955957
- ARMC8: red, (unknown)
- THBS2: amber, (monoallelic; Ehlers-Danlos syndrome, classic type, 3, MIM# 620865) PMID:38433265
- MADD: green, (biallelic; DEEAH syndrome, MIM#619004 (Developmental Delay With Endocrine, Exocrine, Autonomic, and Hematologic Abnormalities); Neurodevelopmental disorder with dysmorphic) PMID:28940097 PMID:29302074
- RDH12: green, (both monoallelic and biallelic (but biallelic mutations cause a more severe disease form); Leber congenital amaurosis 13, MIM# 612712; Retinitis pigmentosa, autosomal dominant) PMID:16269441 PMID:15322982
- RAB35 (RAB35, member RAS oncogene family): red, (both monoallelic and biallelic; familial hypercholesterolemia MONDO:0005439; neurodevelopmental disorder MONDO:0700092) PMID:38432637 PMID:36928819
- KLF2: red, (monoallelic; Pulmonary arterial hypertension MONDO:0015924, KLF2-related) PMID:28188237
- FLI1: green, (both monoallelic and biallelic; Bleeding disorder, platelet-type, 21 MONDO:0054577) PMID:10891501 PMID:10981960
- MAN2C1: green, (biallelic; Congenital disorder of deglycosylation 2, MIM# 619775) PMID:35045343
- MVK: green, (both monoallelic and biallelic; Mevalonic aciduria MIM#610377; Porokeratosis 3, multiple types, MIM# 175900) PMID:12563048 PMID:10401001
- MT-TL1 (mitochondrially encoded tRNA leucine 1 (UUA/G)): green, (mitochondrial; Mitochondrial disease (MONDO:0044970), MT-TL1-related) PMID:9323566 PMID:12221518
- GPD2: red, (monoallelic; type 2 diabetes mellitus MONDO:0005148) PMID:9070847 PMID:12093800
- TMPO: red, (unknown)
- HTRA2: green, (biallelic; 3-methylglutaconic aciduria, type VIII, MIM# 617248) PMID:27208207 PMID:27696117
- DNAJB11: green, (both monoallelic and biallelic (but biallelic mutations cause a more severe disease form); Polycystic kidney disease 6 with or without polycystic liver disease, MIM#618061; Ivermark II syndrome.)
- TPRN: green, (biallelic; Deafness, autosomal recessive 79, MIM# 613307) PMID:19603065 PMID:20170898
- LGI3 (leucine rich repeat LGI family member 3): green, (biallelic; Neurodevelopmental disorder, MONDO:0700092, LGI3-related; Global developmental delay)
- NDUFS4: green, (biallelic; Mitochondrial complex I deficiency, nuclear type 1 - MIM#252010) PMID:11181577 PMID:11165261
- PTHLH: green, (monoallelic; Brachydactyly, type E2, MIM# 613382) PMID:20015959 PMID:34897794
- PYGM: green, (both monoallelic and biallelic; McArdle disease, MIM# 232600; Disorder of glycogen metabolism MONDO:0002412, PYGM-related, AD) PMID:32386344
- TCF7L1: red, (monoallelic; Combined pituitary deficiencies, genetic form, MONDO:0013099, TCF7L1-related) PMID:26764381
- MED12L: green, (monoallelic; Neurodevelopmental disorder, MONDO:0700092, MED12L-related; Intellectual disability) PMID:31155615
- EP400: green, (biallelic; neurodevelopmental disorder with or without early-onset generalized epilepsy - MONDO:0030930) PMID:39708813
- GABRB3: green, (monoallelic; Epileptic encephalopathy, early infantile, 43, MIM# 617113) PMID:23934111 PMID:27476654
- SLC4A10: green, (biallelic; Neurodevelopmental disorder with hypotonia and characteristic brain abnormalities, MIM# 620746)
- WDR36 (WD repeat domain 36): red, (monoallelic; Glaucoma 1, open angle, G, MIM# 609887) PMID:15677485 PMID:18172102
- CDAN1: green, (biallelic; Dyserythropoietic anemia, congenital, type Ia, 224120) PMID:32518175
- COASY: green, (biallelic; Neurodegeneration with brain iron accumulation 6 MIM#615643; Pontocerebellar hypoplasia, type 12 MIM#v618266) PMID:30089828 PMID:28489334
- C3orf52 (chromosome 3 open reading frame 52): amber, (biallelic; Hypotrichosis-15, MIM#620177) PMID:32336749
- DNAL4: red, (biallelic; Mirror movements 3 MIM#616059) PMID:25098561 PMID:25236653
- KCNA5: amber, (monoallelic; Atrial fibrillation, familial, 7, MIM# 612240) PMID:16772329 PMID:19343045
- KLLN: red, (unknown) PMID:21177507
- SPAG6 (sperm associated antigen 6): green, (biallelic; Spermatogenic failure, MONDO:0004983, SPAG6-related) PMID:35232447 PMID:38073178
- MCCC2: green, (biallelic; 3-Methylcrotonyl-CoA carboxylase 2 deficiency MIM#210210; Organic acidurias) PMID:27604308 PMID:11181649
- NKX6-2 (NK6 homeobox 2): green, (biallelic; Spastic ataxia 8, autosomal recessive, with hypomyelinating leukodystrophy, MIM# 617560; MONDO:0033043) PMID:28575651 PMID:15601927
- NUAK2: amber, (biallelic; Anencephaly 2, MIM# 619452) PMID:32845958
- FBXO22: green, (biallelic; Neurodevelopmental disorder, MONDO:0700092, FBXO22-related)
- TRMT1: green, (biallelic; Intellectual developmental disorder, autosomal recessive 68	MIM#618302) PMID:30289604 PMID:26308914
- KCTD10: green, (monoallelic; multiple congenital anomalies/dysmorphic syndrome MONDO:0019042, KCTD10-related) PMID:24705121 PMID:24430697
- ASXL1: green, (monoallelic; Bohring-Opitz syndrome , MIM#605039; Combined immunodeficiency, MONDO:0015131, ASXL1-related) PMID:29446906 PMID:21706002
- ANKRD31 (ankyrin repeat domain 31): green, (monoallelic; Premature ovarian failure, MONDO:0019852, ANKRD31-related) PMID:34794894 PMID:34257419
- CFAP58: green, (biallelic; Spermatogenic failure 49, MIM#619144; Multiple morphological abnormalities of the sperm flagella (MMAF)) PMID:32791035
- GINS4 (GINS complex subunit 4): amber, (biallelic; combined immunodeficiency MONDO:0015131) PMID:36345943 PMID:39914554
- HNF1A: green, (monoallelic; Diabetes mellitus, insulin-dependent, 20, MIM# 612520; MODY, type III , MIM#600496) PMID:9097962 PMID:9112026
- HOMER2: green, (monoallelic; Deafness, autosomal dominant 68, MIM# 616707) PMID:25816005 PMID:30047143
- PUS3: green, (biallelic; Neurodevelopmental disorder with microcephaly and gray sclerae, MIM# 617051) PMID:30308082 PMID:28454995
- MIP: green, (monoallelic; Cataract 15, multiple types, MIM# 615274) PMID:10802646 PMID:16564824
- TEX44: green, (biallelic; Spermatogenic failure, MONDO:0004983, TEX44-related) PMID:40849303
- COX6A2 (cytochrome c oxidase subunit 6A2): green, (biallelic; Mitochondrial complex IV deficiency, nuclear type 18, MIM#619062) PMID:31155743 PMID:23460811
- NFU1 (NFU1 iron-sulfur cluster scaffold): green, (biallelic; Multiple mitochondrial dysfunctions syndrome 1, MIM# 605711; Spastic paraplegia 93, autosomal recessive, MIM# 620938) PMID:21944046 PMID:22077971
- MMP14: amber, (biallelic; Winchester syndrome 277950) PMID:29741626 PMID:22922033
- SIX1: green, (monoallelic; Deafness, autosomal dominant 23, MIM# 605192; Branchiootic syndrome 3, MIM# 608389) PMID:15141091 PMID:18330911
- IGSF10: amber, (both monoallelic and biallelic; Disorder of sex differentiation, MONDO:0002145, IGSF10-related) PMID:27137492 PMID:31042289
- MRPL12: red, (biallelic; Growth retardation; neurological deterioration) PMID:23603806
- GRIP1: green, (biallelic; Fraser syndrome 3 MIM#617667; CAKUT) PMID:24700879 PMID:24357607
- HEXA: green, (biallelic; GM2-gangliosidosis, several forms 272800; Tay-Sachs disease 272800) PMID:31388111
- MEI1: green, (biallelic; Recurrent hydatidiform mole 3, MIM# 618431; Non-obstructive azoospermia) PMID:30388401 PMID:38416203
- PCBD1: green, (biallelic; Hyperphenylalaninemia, BH4-deficient, D, MIM# 264070) PMID:24848070 PMID:24204001
- MSH4: green, (biallelic; Primary ovarian insufficiency; azoospermia) PMID:34794894 PMID:10809667
- EFEMP1: green, (both monoallelic and biallelic; Doyne honeycomb degeneration of retina, MIM# 126600; Cutis laxa, autosomal recessive, type ID, MIM# 620780) PMID:32006683 PMID:31792352
- NSMF: red, (monoallelic; Hypogonadotropic hypogonadism 9 with or without anosmia, MIM# 614838) PMID:15362570 PMID:17235395
- AKAP9: red, (unknown; long QT syndrome) PMID:31983240
- HACE1: green, (biallelic; Spastic paraplegia and psychomotor retardation with or without seizures, 616756; MONDO:0014764) PMID:26424145 PMID:26437029
- THOC2: green, (x-linked; Mental retardation, X-linked 12/35 MIM#300957) PMID:26166480 PMID:32116545
- NR4A3: red, (unknown)
- LARS2: green, (biallelic; Perrault syndrome 4; Hydrops, lactic acidosis, and sideroblastic anemia, MIM# 617021) PMID:29205794 PMID:32423379
- FILIP1: green, (biallelic; Neuromuscular disorder, congenital, with dysmorphic facies, MIM# 620775) PMID:36943452
- DOCK6: green, (biallelic; Adams-Oliver syndrome 2, MIM#614219) PMID:21820096 PMID:23522784
- NTRK1: green, (biallelic; Insensitivity to pain, congenital, with anhidrosis - MIM#256800) PMID:10233776 PMID:19250380
- SLC7A5: red, (unknown; Large neutral amino acid transporter deficiency (MIM#600182)) PMID:29884839
- DDX39A: red, (biallelic; Neurodevelopmental disorder, MONDO:0700092, DDX39A-related)
- PLXNA2 (plexin A2): amber, (biallelic; Complex neurodevelopmental disorder, PLXNA2-related, MONDO:0100038) PMID:34327814
- NTNG1: red, (unknown)
- GTPBP2: green, (biallelic; Jaberi-Elahi syndrome, MIM#617988) PMID:26675814 PMID:29449720
- GAL: red, (monoallelic; familial temporal lobe epilepsy 8 MONDO:0014650) PMID:25691535
- BMAL1: green, (monoallelic; Neurodevelopmental disorder, MONDO:0700092, BMAL1-related)
- RRAS2: green, (monoallelic; Noonan syndrome 12, OMIM #618624) PMID:31130282
- CSTA: green, (biallelic; Peeling skin syndrome 4 MIM#607936; exfoliative ichthyosis) PMID:21944047 PMID:23534700
- PCK2: amber, (biallelic; PEPCK deficiency, mitochondrial - MIM#261650; peripheral neuropathy (MONDO#0005244), PCK2-related)
- CFAP43 (cilia and flagella associated protein 43): green, (biallelic; Spermatogenic failure 19 MONDO:0054723) PMID:31884020 PMID:31004071
- HECTD1: green, (monoallelic; Neurodevelopmental disorder MONDO:0700092)
- RAP1GDS1: green, (biallelic; Alfadhel syndrome, MIM# 620655) PMID:32431071 PMID:33875846
- MYF5: green, (biallelic; Ophthalmoplegia, external, with rib and vertebral anomalies, OMIM 61855) PMID:29887215 PMID:15386014
- PNPLA4: red, (x-linked; Mitochondrial disease (MONDO:0044970), PNPLA4-related) PMID:26741492
- NLRP1 (NLR family pyrin domain containing 1): green, (both monoallelic and biallelic; Autoinflammation with arthritis and dyskeratosis, MIM# 617388; Palmoplantar carcinoma, multiple self-healing, MIM# 615225) PMID:27965258 PMID:31484767
- CDT1: green, (biallelic; Meier-Gorlin syndrome 4, MIM# 613804; MONDO:0013431) PMID:21358632 PMID:21358631
